microRNA set: parallel fiber to Purkinje cell synapse (GO:0098688)
Species: Homo sapiens
Database: miEAA, GO Annotations indirect mature

microRNAs (14):
hsa-miR-670-3p, hsa-miR-877-3p, hsa-miR-5193, hsa-miR-4691-5p, hsa-miR-1238-3p, hsa-miR-676-3p, hsa-miR-6749-3p, hsa-miR-6881-3p, hsa-miR-660-3p, hsa-miR-3909, hsa-miR-1236-3p, hsa-miR-2355-3p, hsa-miR-6852-3p, hsa-miR-6792-3p
